# f11

Organism: Homo sapiens
Source: Harmonizome dataset GeneRIF Biological Term Annotations
Set type: biological term
Association: gene-biological term associations from literature-supported statements describing functions of genes
Measurement: association by literature curation

coagulation factor XI. This gene encodes coagulation factor XI of the blood coagulation cascade. This protein is present in plasma as a zymogen, which is a unique plasma coagulation enzyme because it exists as a homodimer consisting of two identical polypeptide chains linked by disulfide bonds. During activation of the plasma factor XI, an internal peptide bond is cleaved by factor XIIa (or XII) in each of the two chains, resulting in activated factor XIa, a serine protease composed of two heavy and two light chains held together by disulfide bonds. This activated plasma factor XI triggers the middle phase of the intrisic pathway of blood coagulation by activating factor IX. Defects in this factor lead to Rosenthal syndrome, a blood coagulation abnormality. [provided by RefSeq, Jul 2008] (NCBI Entrez Gene Database, 2160)

Genes (7):
NEUROG1, F11, ST8SIA1, KNG1, F11R, RHOA, MYO9A
